Organism: Homo sapiens
Source: ChEA3 tissue library, lymphatic
Content: genes co-expressed with the factor in samples of this tissue

Co-expressed genes (300):
BICRA, CACTIN, ZNF575, DLK2, MED25, FZR1, KMT2B, REXO1, PRRC2A, PCNX3, SCAF1, ANKRD13D, TSC22D4, SF3A2, PHRF1, ABHD17A, SETD1A, DNM2, FBRS, AC004951.5, RP11-274B21.4, HPCAL1, OGFR, BCL9L, MARK2,
MOGS, CSNK1G2, CARS2, MAPK13, ATG2A, BRD4, JUND, CASTOR3P, ATG4D, KLF16, CAPN10, WIZ, PROB1, ZNF783, ZC3H18, MYPOP, ORAI1, MINK1, FBRSL1, MAP3K10, FAM89B, DCAF15, AJM1, TMEM121, SIN3B,
HIRA, CSNK1D, SSBP4, TAF4, MRPL10, OBSCN-AS1, DGKQ, DMWD, TGFB1, CTD-2021A8.3, ABHD16B, PRSS53, BTBD2, IRAK1, DUSP8, TMEM86B, NPRL3, GTPBP6, TBX21, RP11-274B21.3, CBX4, KLHDC4, MEN1, SLC26A1, POLRMT,
FBXO46, PRR12, PELP1, TNK2, AC112497.1, AC004985.12, USF2, ZFP36L2, PRKD2, PGAP6, MAP2K2, DRD4, TATDN2, BAG6, PRR7, TNRC18, SBF1, HCG4P11, PKD1P1, PTGES2, SF1, GRK6, DDX51, TEKTIP1, ATAD3B,
R3HDM4, LRCH4, HDAC10, BMS1P11, EGLN1P1, MLLT6, C19orf73, LIME1, NPLOC4, KLHL35, FRS3, PITPNM1, GPR35, KIFC2, PPP3R1, SLC2A4RG, RP11-261C10.7, TRAPPC14, BRD9, TRMT61A, SIRT7, STK11, TTC16, ANAPC2, PPT2-EGFL8,
PRKCSH, PARP12, CYB561D1, LMF2, FIZ1, ZNF865, C2CD2L, FCHSD1, MAP2K7, RNF216, AKAP8L, TMEM259, TSEN54, SPINDOC, MAPK8IP3, SDF4, CDK11B, PIP4P1, GSK3A, HSF1, NACC1, LEMD2, JADE2, TSLIG3C, PAK4,
UVSSA, TBC1D17, POLG, AMDHD2, CTDP1, NUTM2E, INTS15, SLC34A3, CAPS, ARHGEF1, GET4, ZBTB12, RNF44, UBQLN4P1, VPS4A, UBE2O, RANBP10, GP5, EFHD2, ARHGDIA, MKNK2, ENKD1, ZNF598, WASH3P, ATP13A1,
RASAL3, UPF1, SNHG28, MAP3K11, RNPEPL1, MEF2D, SLC12A9, ATP2A3, C1QTNF12, TRPM2, SSU72, ALOX12, TBC1D10B, ZFPM1, CC2D1A, PTDSS2, ZNF512B, POFUT2, RAB11FIP4, LENG8, AKT2, TUBGCP6, TMUB1, TBKBP1, ANKRD11,
TSC22D3, PCDHGB8P, GIGYF1, BLOC1S3, GATD1, SYMPK, PLCH2, RP11-460N20.7, PPP6R2, SLC38A10, MAP4K2, CLSTN1, KLF2, IGLC5, NELFB, SLC35H1, SEC14L4, SH3GL1P2, NFKBIB, PAOX, ZNF469, MLLT1, PPP1R37, ZDHHC8, RPS2,
SLC16A6P1, INTS1, RAPGEF1, ADGRB1, ZBTB4, NELFCD, GRIN3B, SCRIB, CDC25B, GRK2, NSUN5P1, RETREG2, SLC25A22, TRADD, PPP2R3B, RTP5, TOP3B, RP11-355K23B.1, ZNF213, DUSP2, HRAS, CHPF2, PRR14, PI4K2A, RASA4CP,
IGSF8, EP400, RAVER1, FBXL6, RP1-13D10.3, ZNF777, RP11-350J20.9, PIP5K1C, TRIM65, RP11-1134I14.4, PPP6R1, AKNA, CEP104, ALKBH5, MAU2, DENND4B, RP11-446E9.1, INPPL1, POM121L8P, FOXD2, LY6G5B, NSMF, BRD2, TOR1B, SLC37A2,
ZNF276, KIF21B, CTBP1, FAM229A, BTNL8, MED15, NATD1, ZNF787, ERF, C11orf42, ASXL1, MED16, PROK1, CTD-2555K7.3, IGHMBP2, RP11-302B13.5, MLXIP, MTND4P22, ACSS1, PHF1, SCAMP4, SIRPAP1, KRT18P47, NSMCE3, RNF103-CHMP3

Transcription factor: ZNF628 (zinc finger protein 628)
